Bmi1
Mus musculus, miEAA, miRTarBase mature

microRNAs (3):
mmu-miR-200b-3p, mmu-miR-200c-3p, mmu-miR-7b-5p
